Organism: Homo sapiens
Source: CellMarker 2.0
Tissue: Ileum
Condition: normal

Marker genes (8):
- CHGA (chromogranin A): experiment (PMID 32180555, 34309190)
- CHGB (chromogranin B): experiment (PMID 34309190)
- GHRL (ghrelin and obestatin prepropeptide): experiment (PMID 32180555)
- NEUROD1 (neuronal differentiation 1): experiment (PMID 32180555, 34309190)
- NEUROG3 (neurogenin 3): experiment (PMID 32180555)
- NTS (neurotensin): experiment (PMID 32180555)
- SST (somatostatin): experiment (PMID 32180555)
- TPH1 (tryptophan hydroxylase 1): experiment (PMID 32180555)

Cell type: Enteroendocrine cell, Ileum
Cell Ontology: CL:0000164
Papers: ISX-29 manipulates endocrine progenitor fate revealing conserved intestinal lineages in mouse and human organoids. Molecular metabolism 2020 (PMID 32180555) | Single-cell transcriptomics reveals immune response of intestinal cell types to viral infection. Molecular systems biology 2021 (PMID 34309190)
